GO term: regulation of embryonic development
Species: Danio rerio
Database: Gene Ontology annotations
Description: Any process that modulates the frequency, rate or extent of embryonic development.
Identifier: GO:0045995
Parent terms: is a regulation of multicellular organismal development
Regulates: regulates embryo development
Child terms with annotated genes: regulation of gastrulation (5); positive regulation of embryonic development (5)
Aspect: biological process
Evidence codes: IEA electronic annotation; IMP mutant phenotype; ISS sequence or structural similarity

Genes annotated directly (5):
- igf2bp3 (insulin like growth factor 2 mRNA binding protein 3): acts upstream of or within, IMP PMID:34214072
- bag6l (BCL2 associated athanogene 6, like): involved in, ISS
- cyld (CYLD lysine 63 deubiquitinase): acts upstream of or within, IMP PMID:33982884
- trip12 (thyroid hormone receptor interactor 12): involved in, ISS
- gpr101 (G protein-coupled receptor 101): acts upstream of or within, IMP PMID:33248229

Genes annotated directly: involved in, IEA (4):
lama3, si:ch211-241e1.3, lama2, lama5

Further genes annotated to more specific terms (7):
znf281b, tenm4, lhx1a, gper1, zeb1a, cactin, rack1
